# p75(NTR)-mediated signaling

Organism: Homo sapiens
Source: Harmonizome dataset PID Pathways
Set type: pathway
Association: protein-pathway associations from curated pathways
Measurement: association by literature curation

Genes (66):
CASP6, BEX3, PIK3R1, DIABLO, MYD88, ADAM17, PSENEN, MAG, CHUK, FURIN, CASP3, NCSTN, SORT1, RTN4R, IRAK1, BEX1, BCL2L11, PSEN1, XIAP, MMP7, APAF1, AKT1, MAPK8, PRDM4, ZNF274,
MAGEH1, APH1B, RIPK2, NGFR, E2F1, SQSTM1, NTF3, NDN, RHOC, OMG, BAD, MAGED1, TP53, NSMCE3, MAPK9, MMP3, APP, RTN4, IKBKG, TRAF6, SHC1, APH1A, RHOA, RHOB, PRKCZ,
BIRC2, NTF4, YWHAE, ARHGDIA, IKBKB, RAC1, CASP9, SMPD2, MAPK10, NGF, CYCS, PIK3CA, PRKCI, BDNF, BIRC3, PLG

Link: http://public.ndexbio.org/#/network/b492782f-6194-11e5-8ac5-06603eb7f303
